Organism: Candida albicans SC5314
Source: Gene Ontology annotations
Aspect: biological process
Evidence codes: IEA electronic annotation

Genes annotated directly (2):
- KAR3 (Kar3p): acts upstream of or within, IEA
- MYO1 (myosin 1): acts upstream of or within, IEA

GO term: nuclear migration during mitotic telophase
The dynein-driven microtubule based nuclear migration, whereby daughter nuclei are positioned away from the cell division site prior to cytokinesis.
Identifier: GO:0090561
Parent terms: is a nuclear migration along microtubule
